childhood kidney neoplasm
Homo sapiens, Harmonizome dataset DISEASES Text-mining Gene-Disease Association Evidence Scores

Set type: disease
Association: gene-disease associations from automated text-mining of biomedical literature
Measurement: association by text-mining

Genes (119):
TFE3, NTRK3, SMARCB1, ETV6, LATS1, WT1, IGF2, SSX2B, PLD1, TFEB, MB, TYRO3, PRCC, REN, GAB2, HES5, SS18, CTCF, CD99, TPM3, MN1, B3GAT1, CSF3R, CKM, MITF,
ASPSCR1, RPE65, PI3, MAF, GPX7, EML4, VCL, KLF10, PGRMC1, MECOM, KIT, PAX3, HPRT1, RET, PAX2, PTPRC, STAT3, CTNNB1, PCNA, PTH, TP53, ENO2, RAB36, RSPH14, MYOD1,
SMARCA4, SYP, THY1, KRT8, MDK, BCR, EWSR1, CD34, GNAZ, CLDN6, MYOG, CDKN1C, CERT1, SERPINB7, CRYBA4, NUCLEOLIN, FXYD5, MEF2D, ASCL2, MSI1, MYF6, EGFR, CD177, CDKN1A, GFAP,
CCND1, VAMP2, MON1A, IKBKG, MIRLET7B, SLC5A7, CRYBB2, KRT7, CDKN2A, SRC, KRT4, ALK, PTP4A2, CDH1, HDAC9, ARPP21, PTN, CNTNAP2, NSF, CNN1, MYF5, STIM1, EZH2, MSH2, CDKN2C,
PTER, NES, MLH1, TNFSF10, NKX2-1, SALL4, CHGA, CARS1, HDAC3, IGF1R, MYH11, PDGFRA, PIK3CA, PROM1, PTHLH, NF2, PTPRK, FLI1, AURKA
